ZNF721 (zinc finger protein 721)
Homo sapiens, ChEA3 tissue library, fibroblast

Content: genes co-expressed with the factor in samples of this tissue

Co-expressed genes (300):
MAK, CTB-1048E9.7, RPS3AP40, WDR17, IL40, GYG2, USHBP1, GOLGA6L22, ANOS2P, ATP1A2, FCRL1, IFNLR1, RP11-713H12.1, AC010886.2, MCCC2, SLC4A5, AC009961.2, AIM2, TRIT1, ADGRG4, DRAXIN, SHISAL2A, RPS6KA3, CEP250, DIP2A,
FTLP10, RPL23AP21, TEX13C, PNPLA1, AUTS2, AC007969.5, GLB1L2, IL2RA, PRR13P5, C8orf74, RP11-555K12.1, RP11-7G12.1, GALR1, ZNF583, TINCR, DNAAF6, AC016691.2, DNAJC7, NPIPA2, RTN3P1, GNAL, SEPTIN12, FAR2P2, ZNF554, SLC25A4,
CHRNA7, DRC7, TPT1P6, PXYLP1, CPAMD8, RILPL2, MACROH2A1, ACACB, OVOS2P, TMEM134, MRPS33, MED15P9, ZNF737, PHLPP1, ZBTB8A, DENND5B, PRDM5, SYNE4, LUC7L, MISO1, DOC2B, RPL7P41, BARX2, PAPOLA, DNAJC5G,
NFAM1, AMD1P4, HMGB1P8, DSTYK, CALN1, TMPRSS2, B3GNT4, FSD1, FLCN, VMAC, PNPT1, RTBDN, MMP23B, JARID2, SULT1C4, LLGL2, CCDC158, LRRC8B, EXOC5, CARF, ZNF468, GAPDHP66, ZNG1F, SPESP1, SMIM11B,
MTATP6P27, PRKX, ARHGAP8, MAPK13, FTLP3, GCNT2, ZSWIM7, ADGRV1, CAND1, RP11-548H18.2, DGKH, CATSPERB, SCAI, IGHVII-20-3, MISP, MAGI1, LY9, SCML4, GTF2IP11, JMJD1C, NPIPA3, TMEM91, ZNF141, ATP6V0A2, ARHGAP42P4,
A2ML1, AKNA, GNPTG, SLCO4C1, LRRC77P, POC1B, UNC13C, CEP19, FNBP1L, TET1, LRRC57, DHODH, CA6, CMBL, PREX2, KIAA1217, FAM169A, INSYN1, PLEKHG4B, FGFR2, MTND5P10, NCR1, KLK11, ADCY2, DNHD1,
TEX15, SACK1F, LINC02210, SRPK3, ZKSCAN3, GRK3, SANBR, NANOG, CGNL1, MED12L, ARFGEF3, LRBA, WNK3, WHAMM, SLC44A3-AS1, CECR2, SLC2A8, SETD4, SET, STRBP, ZNF681, PRPF38A, ZNF121, ATF7IP, CLK4,
SAMD5, RPL37P6, PANK1, USP44, MYEF2, ZNF850, FAM3B, VASH2, GSDMA, TSSC2, FAR2P3, PDE4C, HPSE, RNASEK-C17orf49, AL354828.1, PCCA, UBE2Q2P2, TRIM24, CXADR, OR7E13P, NXNL2, ASPSCR1, PCDHAC1, ACVR2B, TRIM71,
ALMS1, TUBG2, KIF6, SEPTIN3, FAT3, LIN28B, NME9, SORL1, GABRB3, NELL2, FZD3, CLCN2, ITGAD, KDM6A, CHD7, POU2F1, SERF1B, P2RY1, NLK, GRID2, SHROOM4, ADD2, KIF21B, LONP2, IGF2BP1,
MDN1, ATP8A1, PDE7A, ESRP1, LIN28A, ZNF844, BPTF, TMX2, ILDR2, ZFR, RABL3, UBXN7, CDS1, RP11-313J2.1, CACNA1B, KDM5B, AASS, BEND4, SLFN13, PDHX, FHIP1A, TSGA13, ZNF33B, TRIM36, HNF4G,
RAB11FIP4, MYO5C, SALL2, RMND5A, ZNF813, RYR2, SALL4, KIF1A, L1TD1, UBR5, RP11-255H23.2, PAPOLG, CCDC88C, F11R, VWDE, ZNF462, HOMER1, ARID3B, SLC16A12, ZNF525, MBTD1, ANKRD36BP2, RSU1P2, RBM47, MAPK6,
REPS1, PTK2, ZNF670-ZNF695, HVCN1, SPACA9, CDH3, ZBTB44, IL17RD, MTCO1P22, PSMG4, MRPS17P1, UPF3AP3, TOMM7, CAMKV, ADAM22, PHF21B, USP9X, AC013474.4, LRG1, CRIPTO, MGA, LCK, LRIG2, PNMA8A, NSD1
